Gene set: Elk-1
Species: Homo sapiens
Database: Harmonizome dataset MotifMap Predicted Transcription Factor Targets
Set type: transcription factor
Association: target gene-transcription factor associations predicted using known transcription factor binding site motifs
Measurement: association by computational motif search

Genes (220):
AAR2, ACVR2A, ANKRD42, APOM, ARID2, ARID4A, ARL5B, ATP7A, BTAF1, C1orf50, CCDC30, CDC37L1, CDC45, CDK13, CEBPD, CENPQ, CEP95, CFL1P1, CKS1B, CNST, CPEB4, CPSF3, CRB1, CRB3, CRIPT,
CYTH2, DDA1, DDX55, DHRS13, DHX30, DHX33, DHX8, DLST, DMAP1, DMTF1, DNAI1, DNAJA1, DNAJC24, DORIP1, DPCD, EEF1B2, EIF2A, EIF3I, EIF4E2, EIF5A, ELP5, EMC4, EME2, ENTR1, EPN1,
ESCO2, ETAA1, EXD2, EXOC6, EXOSC4, FAF2, FAM174A, FANCD2, FBXO22, FBXO36, FKBP2, FLJ21408, FRG1, FUBP3, GABARAPL2, GATAD2A, GBA1, GLYCTK, GNPTG, GRPEL2, HMG20A, INO80B, INO80B-WBP1, INPP5B, INTS11,
INTS3, INVS, KATNIP, KLHDC3, KMT5A, KTI12, LAMB2, LEMD3, LIN28A, LINC00339, LOC100288842, LOC100289495, LOC642852, LRRC49, MAD2L1BP, MATN3, MED15, MEIS1, METTL14, MICOS10, MICOS10-NBL1, MIR212, MIR4519, MKLN1, MLEC,
MLYCD, MON2, MPZL2, MRPL58, MTBP, MYL12A, NAE1, NASP, NCBP2AS2, NDOR1, NDUFA13, NEDD1, NFYC, NGRN, NIPBL, NOVA1, NR1H2, NTRK2, NUP214, ODAD4, ORC3, OST4, PADI1, PAFAH1B2, PARD6B,
PCNA, PDE12, PHAX, PHF20L1, PIGW, PIK3C3, POLA1, PPIG, PPME1, PPP1R14D, PRDX5, PRIM2, PRRG2, PSMB4, PSMC6, PTK2B, PTPRH, R3HDM1, RAB19, RAMAC, RASGRP2, RENBP, RGP1, RIOK1, RMDN2,
RNF185, RNF44, RPL7L1, RPRD1B, SAMD8, SARS2, SASH3, SCAI, SCOC, SDHD, SEC14L1, SEC24A, SEC24C, SECISBP2, SEPTIN4, SETD5, SLC25A46, SLC39A9, SLC60A2, SNRPE, SREK1, STK11IP, SZT2, TANK, TAPBP,
TASOR2, TCF7, TESK1, TFG, TIMMDC1, TMEM63A, TNF, TNKS2, TOMM40, TPD52L3, TRAF7, TRIM46, TRMT10C, TSC2, TSPAN31, TSSC4, TTC23L, TTPAL, TUBGCP4, UBE4A, UFC1, UNC50, UQCRH, USP30, VMA21,
VPS13B, VTA1, WDR83, WDR93, WRAP53, YJEFN3, YKT6, ZBTB7B, ZCCHC24, ZDHHC4, ZDHHC5, ZFP3, ZNF197, ZNF213, ZNF410, ZNF628, ZNF79, ZSCAN21, ZSWIM3, ZSWIM8
